Organism: Homo sapiens
Source: Gene Ontology annotations
Aspect: molecular function
Evidence codes: IBA biological aspect of ancestor; IDA direct assay; IEA electronic annotation; ISS sequence or structural similarity; TAS traceable author statement

Genes annotated directly (14):
- ABHD1 (abhydrolase domain containing 1): enables, IBA
- ABHD12 (abhydrolase domain containing 12, lysophospholipase): enables, IDA PMID:22969151; IDA (part of monoacylglycerol catabolic process; has input 1-monolinolein; part of monoacylglycerol catabolic process; has input 1-monoglyceride) PMID:25290914; IDA PMID:30237167; TAS; 1 more
- ABHD15 (abhydrolase domain containing 15): enables, IBA
- ABHD16A (abhydrolase domain containing 16A, phospholipase): enables, IDA (part of monoacylglycerol catabolic process; has input monoacylglycerol 14:0; part of monoacylglycerol catabolic process; has input monoacylglycerol 16:0; part of monoacylglycerol catabolic process) PMID:25290914; IDA PMID:25290914; IEA; IBA
- ABHD16B (abhydrolase domain containing 16B): enables, IBA; IEA
- ABHD2: enables, IDA PMID:26989199; IEA; IBA
- ABHD3 (abhydrolase domain containing 3, phospholipase): enables, IBA
- ABHD6: enables, IDA PMID:22969151; TAS; IEA; IBA
- DAGLA: enables, TAS; IEA
- DAGLB: enables, TAS; IEA
- FAAH (fatty acid amide hydrolase): enables, ISS; IEA
- LIPE: enables, IEA; ISS
- MGLL: enables, IDA PMID:22969151; TAS; IEA; ISS; 1 more
- PNLIPRP2: enables, IDA PMID:17401110; IDA PMID:18702514; TAS; IEA

Genes annotated directly: enables, IEA (6):
DDHD2, PLB1, PNPLA6, EPHX1, CES1, CES2

GO term: monoacylglycerol lipase activity
Catalysis of the reaction: a monoacylglycerol + H2O = a fatty acid + glycerol + H+.
Identifier: GO:0047372
Parent terms: is a lipase activity; is a carboxylic ester hydrolase activity
